# peroxisome

Organism: Aspergillus nidulans FGSC A4
Source: Gene Ontology annotations
Aspect: cellular component
Evidence codes: IBA biological aspect of ancestor; IDA direct assay; IEA electronic annotation; IMP mutant phenotype

A small organelle enclosed by a single membrane, and found in most eukaryotic cells. Contains peroxidases and other enzymes involved in a variety of metabolic processes including free radical detoxification, lipid catabolism and biosynthesis, and hydrogen peroxide metabolism.

Genes annotated directly (11):
- ANIA_08204 (NAD(+) diphosphatase): is active in, IBA | located in, IDA PMID:22801369
- ANIA_06279 (carnitine O-acetyltransferase acuJ): is active in, IBA | located in, IDA PMID:21296915; IEA
- mfp (bifunctional hydroxyacyl-CoA dehydrogenase/enoyl-CoA hydratase FOX2): is active in, IBA | located in, IDA PMID:15554960; IEA
- ptcF (type 2C protein phosphatase PTC5): is active in, IEA
- kat1 (putative 3-ketoacyl-CoA ketothiolase (Kat1)): is active in, IBA | located in, IDA PMID:18245820
- ANIA_06752 (acyl-CoA oxidase aoxA): is active in, IBA | located in, IDA PMID:20043225; IEA
- acuD: is active in, IBA | located in, IDA PMID:18245820
- ANIA_08280 (medium-chain fatty acid-CoA ligase faaB): located in, IDA PMID:20354844; IEA
- acuE: located in, IDA PMID:18245820
- ANIA_06645 (5-aminolevulinate synthase bioF): located in, IMP PMID:21998305
- ANIA_02999 (isocitrate dehydrogenase (NADP(+)) idpA): is active in, IBA | located in, IDA PMID:11483612

Genes annotated directly: located in, IEA (28):
ANIA_00450, ANIA_00649, ANIA_01078, ANIA_01840, ANIA_01923, ANIA_01981, ANIA_02281, ANIA_02529, ANIA_02716, ANIA_04080, ANIA_04353, ANIA_04468, ANIA_05711, ANIA_05852, ANIA_10215, ANIA_10724, ANIA_10764, ANIA_10841, ANIA_11034, hxA, pex1, pex13, pex19, pex7, pre2,
pxa1, sidH, sidI

Genes annotated directly: is active in, IBA (23):
- erg8 (phosphomevalonate kinase)
- ANIA_07770 (SDR family oxidoreductase)
- ANIA_10447 (choline/carnitine O-acyltransferase)
- ANIA_05698 (thiolase family protein)
- AN0122
- ANIA_10096 (NUDIX hydrolase)
- ANIA_08080 (PRX5-like subfamily peroxiredoxin)
- ANIA_06649 (long-chain fatty acid transporter fatC)
- ANIA_09041 (uncharacterized protein)
- ANIA_08553 (catalase)
- fgaCat (catalase catC)
- pex4 (putative ubiquitin conjugating enzyme (UbcJ))
- ANIA_05878 (putative peroxisomal 3-ketoacyl-coA thiolase (Kat1))
- ANIA_06767 (enoyl-CoA hydratase/isomerase family protein)
- ANIA_08023 (dynamin-like GTPase VPS1)
- prxA
- ANIA_03298 (putative DSBA family oxidoreductase)
- ANIA_02577 (putative peroxisomal dehydratase)
- ANIA_06936 (2-hydroxychromene-2-carboxylate isomerase)
- ANIA_04009 (thiolase family protein)
- ANIA_05877 (long-chain fatty acid transporter fatB)
- ANIA_03849 (putative 2-hydroxychromene-2-carboxylate isomerase)
- ANIA_02938 (8-oxo-dGTP diphosphatase)

Genes annotated directly: is active in, IBA | located in, IEA (7):
ANIA_04709 ANIA_05192 ANIA_05646 ANIA_06765 ANIA_08874 ANIA_10214 uaZ

Further genes annotated to more specific terms (35):
penDE, ANIA_01921, pex14, ANIA_00370, ANIA_11027, ANIA_06432, pex20, catA, ANIA_04579, pmp47, ANIA_07258, pex6, ANIA_09290, pex12, ANIA_05428, ANIA_00257, pex10, ANIA_06626, ANIA_07047, ANIA_07256, hmg1, ANIA_01834, ANIA_04056, ANIA_01593, ANIA_08933,
ANIA_06258, ANIA_05113, ANIA_05348, fis1, ANIA_00174, ANIA_01014, ANIA_07677, ANIA_01483, ANIA_05692, ANIA_00868

Identifier: GO:0005777
Parent terms: is a microbody
Child terms with annotated genes: peroxisomal membrane (36); peroxisomal matrix (17); glyoxysome (2)
